histone deacetylase inhibitor activity (GO:0046811)
Mus musculus, miEAA, GO Annotations indirect mature

microRNAs (21):
mmu-miR-1187, mmu-miR-1198-5p, mmu-miR-155-5p, mmu-miR-15a-5p, mmu-miR-17-5p, mmu-miR-297a-5p, mmu-miR-297b-5p, mmu-miR-297c-5p, mmu-miR-301b-3p, mmu-miR-3059-5p, mmu-miR-30e-5p, mmu-miR-340-5p, mmu-miR-34b-5p, mmu-miR-466a-5p, mmu-miR-466d-5p, mmu-miR-466e-5p, mmu-miR-466i-5p, mmu-miR-466k, mmu-miR-466l-5p, mmu-miR-466p-5p, mmu-miR-511-3p
